# Ascorbic Acid Deficiency

Organism: Mus musculus
Source: Rat Genome Database disease ontology annotations
Evidence codes: EXP inferred from experiment; ISO sequence orthology

A condition due to a dietary deficiency of ascorbic acid (vitamin C), characterized by malaise, lethargy, and weakness. As the disease progresses, joints, muscles, and subcutaneous tissues may become the sites of hemorrhage. Ascorbic acid deficiency frequently develops into SCURVY in young children fed unsupplemented cow's milk exclusively during their first year. It develops also commonly in chronic alcoholism. (Cecil Textbook of Medicine, 19th ed, p1177)

Genes annotated directly (2):
- Gulo (gulonolactone (L-) oxidase): EXP from CTD PMID:30606963
- Il6 (interleukin 6): ISO PMID:9566989

Identifier: DOID:9003737
Synonyms: Ascorbic Acid Deficiencies; Vitamin C Deficiencies; Vitamin C Deficiency
Parent terms: is a Avitaminosis
